Gene set: Cardiomyopathy due to anthracyclines
Species: Homo sapiens
Database: Enrichr library Rare Diseases AutoRIF Gene Lists
Set type: genes associated with a disease
Resource: https://amp.pharm.mssm.edu/geneshot/

Genes (140):
- ABCB1 (ATP binding cassette subfamily B member 1)
- ABCB8 (ATP binding cassette subfamily B member 8)
- ABCC5 (ATP binding cassette subfamily C member 5)
- ABCG2 (ATP binding cassette subfamily G member 2 (JR blood group))
- ACE (angiotensin I converting enzyme)
- ACE2 (angiotensin converting enzyme 2)
- ADM (adrenomedullin)
- ADRB1 (adrenoceptor beta 1)
- ADRB2 (adrenoceptor beta 2)
- AKT1 (AKT serine/threonine kinase 1)
- ALK (ALK receptor tyrosine kinase)
- ANG (angiogenin)
- ANKRD1 (ankyrin repeat domain 1)
- ARC (activity regulated cytoskeleton associated protein)
- ATG7 (autophagy related 7)
- ATM (ATM serine/threonine kinase)
- ATP2A2 (ATPase sarcoplasmic/endoplasmic reticulum Ca2+ transporting 2)
- ATR (ATR checkpoint kinase)
- AVP (arginine vasopressin)
- BAD (BCL2 associated agonist of cell death)
- BAX (BCL2 associated X, apoptosis regulator)
- BCL2 (BCL2 apoptosis regulator)
- BCL2L1 (BCL2 like 1)
- BCR (BCR activator of RhoGEF and GTPase)
- BID (BH3 interacting domain death agonist)
- BNIP3L (BCL2 interacting protein 3 like)
- BOLL (boule RNA binding protein)
- C2 (complement C2)
- C3 (complement C3)
- CA2 (carbonic anhydrase 2)
- CASP3 (caspase 3)
- CASP8 (caspase 8)
- CBR1 (carbonyl reductase 1)
- CBR3 (carbonyl reductase 3)
- CCL2 (C-C motif chemokine ligand 2)
- CCS (copper chaperone for superoxide dismutase)
- CD34 (CD34 molecule)
- CD4 (CD4 molecule)
- CD44 (CD44 molecule (IN blood group))
- CDKN1A (cyclin dependent kinase inhibitor 1A)
- CELF4 (CUGBP Elav-like family member 4)
- CIC (capicua transcriptional repressor)
- CSF3R (colony stimulating factor 3 receptor)
- CTSB (cathepsin B)
- CXCR4 (C-X-C motif chemokine receptor 4)
- CYBB (cytochrome b-245 beta chain)
- CYP2E1 (cytochrome P450 family 2 subfamily E member 1)
- DNM1L (dynamin 1L)
- E2F1 (E2F transcription factor 1)
- EFS (embryonal Fyn-associated substrate)
- EGF (epidermal growth factor)
- EMB (embigin)
- EPHX1 (epoxide hydrolase 1)
- EPO (erythropoietin)
- EPOR (erythropoietin receptor)
- ERBB2 (erb-b2 receptor tyrosine kinase 2)
- ERBB4 (erb-b2 receptor tyrosine kinase 4)
- FADD (Fas associated via death domain)
- FAS (Fas cell surface death receptor)
- FOS (Fos proto-oncogene, AP-1 transcription factor subunit)
- FXN (frataxin)
- GAN (gigaxonin)
- GAPDH (glyceraldehyde-3-phosphate dehydrogenase)
- GATA4 (GATA binding protein 4)
- GLS (glutaminase)
- GPT (glutamic--pyruvic transaminase)
- GPX1 (glutathione peroxidase 1)
- GSK3B (glycogen synthase kinase 3 beta)
- HAS3 (hyaluronan synthase 3)
- HEBP1 (heme binding protein 1)
- HGF (hepatocyte growth factor)
- HIF1A (hypoxia inducible factor 1 subunit alpha)
- HMOX1 (heme oxygenase 1)
- HP (haptoglobin)
- HSF1 (heat shock transcription factor 1)
- HSPB1 (heat shock protein family B (small) member 1)
- IL10 (interleukin 10)
- KIT (KIT proto-oncogene, receptor tyrosine kinase)
- KY (kyphoscoliosis peptidase)
- LGALS3 (galectin 3)
- LOX (lysyl oxidase)
- LPO (lactoperoxidase)
- LUM (lumican)
- MAL (mal, T cell differentiation protein (MAL blood group))
- MAP2K1 (mitogen-activated protein kinase kinase 1)
- MARCO (macrophage receptor with collagenous structure)
- MIF (macrophage migration inhibitory factor)
- MMP2 (matrix metallopeptidase 2)
- MMP9 (matrix metallopeptidase 9)
- MPI (mannose phosphate isomerase)
- MSC (musculin)
- MTOR (mechanistic target of rapamycin kinase)
- MYC (MYC proto-oncogene, bHLH transcription factor)
- MYH6 (myosin heavy chain 6)
- MYH7 (myosin heavy chain 7)
- MYH7B (myosin heavy chain 7B)
- NFE2L2 (NFE2 like bZIP transcription factor 2)
- NKX2-5 (NK2 homeobox 5)
- NOS2 (nitric oxide synthase 2)
- NOS3 (nitric oxide synthase 3)
- NPPA (natriuretic peptide A)
- NPPB (natriuretic peptide B)
- NPS (neuropeptide S)
- NQO1 (NAD(P)H quinone dehydrogenase 1)
- NRG1 (neuregulin 1)
- PDE5A (phosphodiesterase 5A)
- PGC (progastricsin)
- PLA2G6 (phospholipase A2 group VI)
- POMC (proopiomelanocortin)
- POR (cytochrome p450 oxidoreductase)
- PPARGC1A (PPARG coactivator 1 alpha)
- PTEN (phosphatase and tensin homolog)
- PTGS1 (prostaglandin-endoperoxide synthase 1)
- PTGS2 (prostaglandin-endoperoxide synthase 2)
- REN (renin)
- RHO (rhodopsin)
- RHOA (ras homolog family member A)
- RYR1 (ryanodine receptor 1)
- RYR2 (ryanodine receptor 2)
- RYR3 (ryanodine receptor 3)
- SIRT1 (sirtuin 1)
- SIRT3 (sirtuin 3)
- SMAD2 (SMAD family member 2)
- SMAD3 (SMAD family member 3)
- SP1 (Sp1 transcription factor)
- SRI (sorcin)
- STAT3 (signal transducer and activator of transcription 3)
- STS (steroid sulfatase)
- TERT (telomerase reverse transcriptase)
- TFEB (transcription factor EB)
- TG (thyroglobulin)
- TGFB1 (transforming growth factor beta 1)
- TLR2 (toll like receptor 2)
- TLR4 (toll like receptor 4)
- TNF (tumor necrosis factor)
- TOP2A (DNA topoisomerase II alpha)
- TPO (thyroid peroxidase)
- TTR (transthyretin)
- VIP (vasoactive intestinal peptide)
- VIT (vitrin)
